# Bone Resorption

Organism: Homo sapiens
Source: DisGeNET, curated associations
Class: Organ or Tissue Function

Associated genes (10):
- AHR (aryl hydrocarbon receptor): score 0.30; CTD; 1 papers
- BMP7 (bone morphogenetic protein 7): score 0.30; CTD; 1 papers
- COL2A1 (collagen type II alpha 1 chain): score 0.30; CTD; 1 papers
- CYP19A1 (cytochrome P450 family 19 subfamily A member 1): score 0.30; CTD; 1 papers
- CXCL2 (C-X-C motif chemokine ligand 2): score 0.30; CTD; 1 papers
- TNFRSF11B (TNF receptor superfamily member 11b): score 0.30; CTD; 3 papers
- PTH (parathyroid hormone): score 0.30; CTD; 1 papers
- PTHLH (parathyroid hormone like hormone): score 0.30; CTD; 1 papers
- TNFSF11 (TNF superfamily member 11): score 0.30; CTD; 1 papers
- GHRL (ghrelin and obestatin prepropeptide): score 0.30; CTD; 1 papers

UMLS: C0005974
